Gene list: PMC4309667-emmm0007-0042-sd8.xls-FA WT DOWN-Unnamed 4
Species: Homo sapiens
Database: Enrichr library Rummagene signatures
Study: PMC4309667
Set type: gene sets mined from supplementary tables of open-access papers
Resource: https://rummagene.com/

Labelled down (437):
AAGAB, AAMP, ABHD14B, ABR, ABTB3, ACBD4, ACER1, ACER3, ACSS2, ADAM23, ADGRB2, ADGRE1, AFTPH, AGFG2, AGRN, AHNAK, ALDOC, ALOX12, ANKMY2, ANTXR1, APEH, ARG1, ARHGAP12, ARHGAP44, ARHGDIB,
ARHGEF19, ARHGEF4, ARMCX1, ARPC1B, ARSB, ASNS, ATG5, ATM, ATMIN, ATP1B3, ATP5IF1, AXIN2, AXL, BAG1, BLOC1S5, BMPR1A, C2, CACHD1, CANT1, CAPN5, CAVIN3, CCDC126, CCDC174, CCDC27, CCND1,
CD109, CD74, CD81, CD99L2, CDK2, CDKL2, CDT1, CEP19, CEP78, CIBAR1, CIITA, CLCA1, CLCA2, CNOT2, COA6, COL16A1, COL17A1, COL23A1, COL7A1, COLGALT1, COMMD10, COPS3, CORO1A, COTL1, CRYL1,
CSGALNACT1, CSNK1G2, CSTF2, CTNNA1, CTNNAL1, CUTC, CX3CL1, CXADR, CYB561A3, CYLD, CYSLTR1, DAGLB, DBI, DBP, DCAF7, DCTD, DCTPP1, DENND2B, DHODH, DLG2, DMWD, DOK4, DRAM1, E2F1, EEF1G,
EIF2AK2, ELL3, ELP2, EML1, EMP1, EPB41L3, EPN2, ERG28, ERLIN2, EXOSC7, EXOSC8, EXTL2, FAM3C, FARSB, FAS, FDPS, FEN1, FERMT1, FFAR2, FGFBP1, FKBP9, FLOT2, FRK, FUT8, FZD10,
GAB1, GALNT1, GATA3, GINS4, GJA1, GLO1, GNA14, GNL1, GORASP1, GPC1, GPHA2, GPN1, GPT, GRHPR, GSTA1, GSTA2, GSTA3, GSTA5, GUSB, HAP1, HAT1, HCAR2, HCAR3, HDAC2, HEMK1,
HINT2, HIRIP3, HLA-DMA, HLA-DMB, HLA-DQA1, HLA-DQA2, HLA-DQB1, HLA-DQB2, HLA-DRB1, HLA-DRB3, HLA-DRB4, HLA-DRB5, HMGXB4, HS3ST6, HSBP1, HSD3B7, HTATIP2, HVCN1, ICAM1, IFI27, IFI27L1, IFI27L2, IFITM2, IFITM3, IFT172,
IGFBP3, IGSF9, IL13RA1, IL15, IL33, IL6ST, ILF2, ILF3, IRF1, IRF2BP1, ITGB5, ITPRID2, IVD, JPT1, KATNBL1, KCTD12, KDM4B, KRT17, LAMP2, LAMTOR1, LAMTOR4, LANCL1, LARGE2, LBR, LEFTY1,
LIG1, LIMD1, LMO4, LRP4, LSM5, LYPD2, MAGED2, MAN2A1, MAOB, MAPKBP1, MBNL1, MBNL2, MCM4, MCM5, MCM6, MED23, MED30, MEIS1, MFSD1, MGST3, MIPEP, MKRN2, MMP9, MOCOS, MOK,
MRPS31, MSH6, MTA2, MTCH1, MTRES1, MYCL, MYCLP1, NAGK, NASP, NAV1, NCAPD3, NCEH1, NCF4, NDUFV3, NFAT5, NFIC, NICN1, NIPA1, NKAP, NKD2, NOTCH1, NRARP, NSUN4, NTPCR, NUAK1,
NUCLEOLIN, NUDT16L1, NUDT18, NUDT19, NUP133, NUP85, OAT, P2RY1, PAFAH1B3, PAIP2B, PANX1, PAOX, PAPSS1, PARK7, PARL, PARP1, PARP14, PCYOX1, PDGFA, PDPN, PIK3C3, PIP4P2, PITHD1, PLA2G15, PLCH2,
PLEKHA2, PLXDC1, PNRC2, POGLUT1, POLD1, POLR3G, POLR3K, PPIL3, PPM1F, PPP2R5E, PPP3CB, PPP6C, PRCP, PRDX4, PRICKLE1, PRIMPOL, PRKAG2, PRKCB, PRKRA, PRMT1, PRMT2, PROM2, PSAT1, PSIP1, PSKH1,
PSMB10, PSMB9, PSMC3IP, PTN, PTPRE, PTPRO, PYCARD, PYCR2, PYGL, PYY, PYY3, RAB18, RAB28, RAB32, RAB3D, RAB8B, RABGAP1, RAI14, RB1, RBMS2, RFC1, RFC2, RFC4, RGS9BP, RIC8B,
RMC1, RNASE6, RPA1, RPA3, RPAP1, RPL38, RPL39, RPLP0, RPLP0P6, RPS21, RPS5, RRAGC, RRAS, RREB1, RSPO3, SACK1F, SAE1, SCOC, SDC2, SENP7, SERBP1, SERTAD4, SETD6, SF3A3, SFRP1,
SFXN1, SH3GL2, SH3RF2, SIRPA, SIVA1, SLC1A3, SLC25A38, SLC35B2, SLC39A6, SLF2, SLIRP, SLITRK6, SMAD1, SMIM1, SMIM19, SMTN, SORL1, SPRED1, SQLE, SRI, SRP9, SRSF1, SRSF9, SS18, SSX2IP,
ST8SIA4, STAMBP, STARD4, STAT1, SUCNR1, SUMO1, SUZ12, SVBP, SVOPL, TAMM41, TCTN3, TEF, TFRC, THBS2, THY1, THYN1, TIMM21, TIMP3, TMEM109, TMEM14B, TMEM14C, TMEM14DP, TMEM14EP, TMIE, TMPRSS7,
TMX4, TNFAIP8, TNFRSF18, TPD52L2, TRAF3, TRIB2, TRIM26, TRIM32, TSEN34, TSPAN14, TSPAN7, TTC3, TUBA8, TUBB, TUBB2B, TUBGCP2, TWSG1, UBA7, UBAC1, USP20, USP22, WDR47, WLS, WWC2, XCL1,
XCL2, XRCC6, YWHAQ, ZBTB22, ZC2HC1A, ZFP36L1, ZFP41, ZFTRAF1, ZNF579, ZNF76, ZRANB2, ZSCAN12
